MP_INCREASED_HEMATOPOIETIC_STEM_CELL_NUMBER
Mus musculus, MSigDB 2026.2.Mm, Mammalian Phenotype Ontology

greater cell count of the multipotent, self-renewing stem cells found in the bone marrow, yolk sac and the fetal liver; HSCs give rise to all the types of both the myeloid and lymphoid cell lineages

Exact source: MP:0004809

Members (42):
- Ang (angiogenin, ribonuclease, RNase A family, 5)
- Arid1a (AT-rich interaction domain 1A)
- Arid4a (AT-rich interaction domain 4A)
- Asah1 (N-acylsphingosine amidohydrolase 1)
- Asxl1 (ASXL transcriptional regulator 1)
- Babam1 (BRISC and BRCA1 A complex member 1)
- Bloc1s2 (biogenesis of lysosomal organelles complex-1, subunit 2)
- Cbl (Cbl proto-oncogene)
- Cdk19 (cyclin dependent kinase 19)
- Cdk6 (cyclin dependent kinase 6)
- Cdkn1a (cyclin dependent kinase inhibitor 1A)
- Cebpa (CCAAT/enhancer binding protein alpha)
- Elf4 (E74 like ETS transcription factor 4)
- Gfi1 (growth factor independent 1 transcription repressor)
- Gimap5 (GTPase, IMAP family member 5)
- Gt(ROSA)26Sor (gene trap ROSA 26, Philippe Soriano)
- Hoxa9 (homeobox A9)
- Ifng (interferon gamma)
- Itga2b (integrin alpha 2b)
- Kmt2e (lysine (K)-specific methyltransferase 2E)
- Kras (Kras proto-oncogene, GTPase)
- Man2a1 (mannosidase 2, alpha 1)
- Matk (megakaryocyte-associated tyrosine kinase)
- Mcm3 (minichromosome maintenance complex component 3)
- Myb (Myb proto-oncogene, transcription factor)
- Npm1 (nucleophosmin 1)
- Per2 (period circadian clock 2)
- Pfkm (phosphofructokinase, muscle)
- Pml (promyelocytic leukemia)
- Pole4 (polymerase (DNA-directed), epsilon 4 (p12 subunit))
- Rbm15 (RNA binding motif protein 15)
- Runx1 (runt related transcription factor 1)
- Scmh1 (Scm polycomb group homolog 1)
- Sipa1 (signal-induced proliferation associated gene 1)
- Spi1 (Spi-1 proto-oncogene)
- Spp1 (secreted phosphoprotein 1)
- Tal1 (T cell acute lymphocytic leukemia 1)
- Tcim (transcriptional and immune response regulator)
- Tet2 (tet methylcytosine dioxygenase 2)
- Trp53 (transformation related protein 53)
- Wbp1l (WW domain binding protein 1 like)
- Zfand2b (zinc finger, AN1 type domain 2B)
